Organism: Rattus norvegicus
Source: SMPDB, Enrichment Map gene sets
Note: members projected from human orthologs

Genes (6):
Abcc8, Cacna2d2, Cacnb1, Cacna1a, Slc2a2, Ins2

Pathway: Repaglinide Action Pathway
Identifier: SMP0000454
